PD226356
Homo sapiens, Probes & Drugs

Targets (4):
- KMT2A (lysine methyltransferase 2A): biochemical pActivity 4.7
- MEN1 (menin 1): biochemical pActivity 4.7
- POLB (DNA polymerase beta): biochemical pActivity 4.5
- RORC (RAR related orphan receptor C): biochemical pActivity 5.2
